ovarian sheath cell
Drosophila melanogaster, Alliance of Genome Resources curated wild-type expression

Cell that is part of the ovarian sheath. All ovarian sheath cells are found in the median layer of the sheath and they include muscle cells and tracheal cells (Cummings, 1973).

Identifier: FBbt:00005406
Parent terms: is a female-specific anatomical entity; is a somatic cell; part of median layer of ovarian sheath
Child terms with annotated genes: ovarian sheath muscle cell (8)

Genes expressed here (4):
- Tbp (TATA binding protein): (oogenesis, immunohistochemistry) PMID:17015475
- htl (heartless): (adult stage, RNA in situ) PMID:25958090; (adult stage, in situ reporter) PMID:25958090
- stan (starry night): (prepupal stage P2, immunohistochemistry) PMID:11970894
- Fak (Focal adhesion kinase): (prepupal stage P2, immunohistochemistry) PMID:11970894

Further genes annotated to more specific terms (8):
cher, Hsp60C, Zasp66, bt, mys, Ilk, sls, Zasp52
